# Noonan syndrome 4

Organism: Saccharomyces cerevisiae S288C
Source: Alliance of Genome Resources disease annotations
Evidence codes: IEA electronic annotation

A Noonan syndrome that has material basis in heterozygous mutation in the SOS1 gene on chromosome 2p22.

Associated genes (1):
- CDC25 (Ras family guanine nucleotide exchange factor CDC25): implicated via orthology, IEA based on SOS1 (Hsa), Sos1 (Mmu)

Identifier: DOID:0060582
Synonyms: NS4
Parent terms: is a autosomal dominant disease; is a Noonan syndrome
